Organism: Mus musculus
Source: miEAA, miRTarBase mature

microRNAs (14):
mmu-miR-106a-5p mmu-miR-106b-5p mmu-miR-17-5p mmu-miR-20a-5p mmu-miR-20b-5p mmu-miR-30e-5p mmu-miR-329-3p mmu-miR-340-5p mmu-miR-344f-3p mmu-miR-362-3p mmu-miR-466f-3p mmu-miR-466i-3p mmu-miR-5101 mmu-miR-93-5p

microRNA set: Ptp4a2
